Gene list: Adipose - Subcutaneous Male 60-69
Species: Homo sapiens
Database: Enrichr library GTEx Tissues V8 2023
Set type: genes expressed above or below average in a tissue or tissue sample
Resource: https://gtexportal.org/home/

Up-regulated or higher (69):
ACKR1, ACKR3, ADAMTS5, ADCY4, ADGRL4, ADRA2A, AGTR1, ANGPT4, ANGPTL2, ANGPTL5, APOL3, APOLD1, ARHGAP20, ARHGAP29, ARHGEF15, ATP8B4, AVPR2, CD34, CD36, CFD, CILP, CLDN5, CLEC14A, CLEC3B, CPXM1,
CYGB, EBF1, EBF3, ECSCR, EDN1, FAM124B, FGD5, FGF16, GFRAL, GGT5, GPC3, HTR1F, INHBB, ITIH5, KCTD12, KRTAP13-4, LHX6, LRRC32, LRRC8C, LVRN, MEOX1, MEOX2, MFAP5, MMRN2, MYCT1,
NEDD9, PECAM1, PLIN1, PLIN4, PRRX1, REM1, S1PR1, SASH1, SEMA3G, SLIT3, SNRK, SPRY1, STEAP4, SYNE3, TACR1, TIMP3, TNMD, UVRAG, WNT11
